# mutated genes, dataset: a6d6fdebb2cb151bc7025cad6fc110e0

Organism: Homo sapiens
Source: Enrichr library Enrichr Users Contributed Lists 2020
Set type: gene lists contributed by users
Resource: https://maayanlab.cloud/Enrichr

Genes (145):
UBE2V2, NF1, SPIN1, ST3GAL1, SERPINF1, RCSD1, SPRED1, HIF1A, SOCS6, DGKD, USP12, NMT2, CTBP1, FAF1, KANSL2, SAP130, GNAQ, ST13P4, RTN3, LCOR, NAA30, ARID1B, GHRL, SLC30A9, HIPK1,
CCND3, PPP3R1, FAM178B, NIPBL, CALCRL, CUL1, NR2C1, LUC7L2, TNRC6B, UBE2L5, CSDE1, TMEM131, KCMF1, TMEM39B, PUM2, MBNL1, TNKS2, PPP1R37, IFIH1, EVI2B, UBL3, RAB10, UBE2L3, SEC31A, BRD4,
CSNK2A2, ZDHHC20, SPRED2, NOTCH1, ABI1, SEC11A, HECA, ANKIB1, CBLB, HP1BP3, ASH1L, CCDC152, TPP2, RASA1, OSTC, MYSM1, GTF2E1, USP6NL, ANKRD11, EMG1, UBE2D3, ISM1, MTMR6, COA5, LSM1,
LONP2, PDCD10, KANSL1, STK4, BCL11A, MLLT3, UBE3C, ZMIZ2, PLCG1, BRD1, CNOT1, TRIP12, GFI1, TAF15, ZXDC, USP9X, TMCC1, ST13, SNX13, ST13P5, GOSR1, SUCO, NRIP1, UBR5, DNAJB6,
PPM1A, SUZ12, RASSF2, TRAM1, TNRC6A, ZZZ3, SETD5, SYNE3, ZMIZ1, GXYLT1, ZFAND6, USP34, ANKRD17, ANKRD33B, BOLA3, OMG, KIDINS220, FBXO11, RTN4, USP47, BAG4, TNFAIP8, NAPB, VCPIP1, MARF1,
PDS5B, NAP1L4, SEC62, PTEN, LCP1, NCOA2, RMND5A, CNOT2, NMD3, TAX1BP1, TSPAN12, RABL3, EXOC2, ROCK2, LRP6, EIF4ENIF1, AKAP11, SMAD5, PREX1, ASCC3
